# periventricular stratum of r8BM

Organism: Mus musculus
Source: Enrichr library Allen Brain Atlas
Set type: genes expressed above or below the brain average in a brain structure
Resource: http://www.brain-map.org/

Up-regulated or higher (301):
Capsl, Insrr, Rfx1, Idh1, Vapb, Vit, Gabrr2, Slco1c1, Pnrc1, OR51T1, Or51e1, Acadl, Atp5mf, Ociad1, Slc45a3, Itprip, Adra2a, Tmc6, Wt1, Gtf3a, Eif3f, Mlf1, Entpd2, Musk, Ufd1,
SERPINA3, Pgm1, Myom3, Ano2, Cradd, Exog, Calcb, Pot1a, Arhgap28, Mdk, Baz2b, Utp3, Ugcg, Hddc2, Cxcl10, Ube3c, S100a10, Mrpl35, Ncoa7, Tmem192, Cuzd1, Ace, Timd4, Or51d1, Suox,
Odad2, Pacrg, Dctd, Plaat3, Gem, Mab21l2, C17ORF70, Tm9sf4, Pou4f1, TAS2R4, Kctd10, Tnk2, Sytl4, Lrat, Dtd1, Metap1, Meox1, Lgals1, Ccdc61, Mia2, Rdx, Snx22, Pafah1b3, Plxna3, Endog,
Rbm3, Trappc8, Pip4p2, Fggy, Gbx2, Bivm, Scn9a, Adam19, Edem1, Lhx5, C1galt1c1, Elovl7, Itpr3, Gbf1, Gan, Sell, Lypla1, Dgkq, Pdcd6, Edaradd, Fbxw8, Ucn3, Tmprss11f, C9ORF89, Itga6,
Abcb8, Frs3, Trmt112, NAT6, Parvb, Palm3, Ncoa4, Hax1, Kcna5, Nrp1, Cdkn2b, Tubb1, Kcnj14, Tm2d2, Dlec1, Slc35b2, Rpl7l1, Capn1, Slc44a2, Grin3b, Anxa4, Sla, Ttc34, Lhfpl2, Hfm1,
Iqch, Msh6, Tspan12, Cnot6, Acly, Atmin, Prdm4, Traf5, Serpinb2, Stk33, Me1, Frem1, Cst11, Psen1, C12ORF5, Lipi, Slc22a3, Clybl, Nfatc2ip, Rerg, Skp2, Tmco1, Spint4, Ldlr, Psma7,
Mrpl11, Fau, Kcnj8, Asnsd1, Nhs, Nbr1, H1f8, Ubr1, A1bg, Cdc42ep5, Elf4, Lama1, Trappc1, Sack1e, Dpysl4, Sfn, Tcf19, Uts2, Gcnt3, Npr1, Hspb1, Cisd3, Abhd10, Antkmt, Phkb,
Stk32a, Efhd1, Fam76b, Dnttip2, Ptpn18, Wfikkn1, Snx6, Trim36, Gas2l1, Ppp1r3f, Jak1, Psmc3, Nxn, Crh, Or13a1, Map2k3, Chmp1a, Tshz2, Gjd2, Galnt12, Hoxa2, C17ORF62, C8ORF74, Mast4, Elovl1,
Sync, Edil3, Snx32, Myh7, Slc25a30, Sack1h, Jkamp, Tspan17, Zbtb8os, Rrm2b, Or10c1, Sh3bp5l, Med21, Acsm5, Ube2g2, Laptm4b, Rnft2, Rest, Nox1, Crat, Fkbp7, Vpreb3, Catsper2, Hars2, Selenon,
Pdss2, Nsdhl, Runx1, Cytip, Runx3, Cnga4, Gpr82, Carmil2, Rnf151, Lrp2bp, Atpaf2, Pkdrej, Cd164, Slc7a14, Tbck, Adamts6, Cnmd, Myocd, Srd5a3, Ldhd, Vrtn, Slc38a9, Dnajb7, Rtl5, Klhl15,
Gemin7, Prss56, Vsx2, Mmp27, Lrrc34, Abcc5, Myl12b, Uso1, Wnt8b, Dydc2, Zfp622, Wdr45, Hspb8, Rnf115, Cdc25a, Polr2b, Gabra6, Aqp9, Cog5, Sacm1l, Rims4, Rtkn, Parp10, Rgs1, Mrpl19,
Col24a1, Slc33a1, Folr2, Gpr137, Sec24a, Msto1, Dppa4, Tlr2, Agpat3, Setbp1, Pdlim2, Ddr1, Kcng1, Tcerg1l, Col13a1, Rb1cc1, Timm22, Krtcap2, Dcdc5, Gfra3, Ndufc1, Tmem87b, Adamts10, LOC101929469, Itga11,
Mrps25

Down-regulated or lower (300):
1700024G13Rik, Abhd13, Ace2, Acot1, Acot2, Acss1, Actl9, Ada, Aebp2, Agbl5, Agxt, AIM1, Ang, Ankrd60, Aqp3, Araf, Arhgap45, Atf7ip, B9d2, Baiap2l2, Banp, Bcap29, Bcl2l14, Bet1l, Bmp15,
Brox, C10ORF32, C10ORF82, C11ORF30, C11ORF49, C14ORF105, C15ORF43, C1ORF56, C1qtnf2, C1ra, C1rl, C2ORF50, C2ORF73, C7ORF49, C7ORF62, C9ORF135, C9ORF152, Capg, Cav3, Ccdc158, CCDC169-SOHLH2, Ccdc9, Ccnb2, Cd151, Cd209b,
Cd3d, Cd40, Cd7, Cdc40, Cdca3, Cdx1, Cenpn, Chl1, Chtf8, Cirbp, Cldn18, Cldn19, Clip1, Cpt1b, Cpxm2, Crip3, Csn3, Ctdspl2, CTRB2, Ctse, Ctsw, Cwc27, Cxcl17, Cxcr3, CXORF56,
Cpn1, Dcakd, Dctn2, Ddx46, Dennd1c, Derl1, Dgat2, Diaph3, Dolk, Dppa5a, Dtx2, Dynlrb2, Eif4ebp1, Elk4, Emilin1, Eng, Epgn, Esco2, Etv1, Exoc3l2, Fam133b, Fam167b, Fam32a, Fam47c, Fam89a,
Fbh1, Fbxo4, Fbxo43, Fcamr, Fcmr, Fgf3, Fgfr4, Fgg, Fkbp14, Gas7, Gatd1, Gfra2, Gga1, Ghdc, Glod5, Gna15, Grap, Grxcr1, Gsdmd, Gtf2a1l, Gucy2c, Gulp1, Hormad2, Hpse, Hsd17b4,
Htra4, Hyal4, Hycc2, Icam4, Ido2, Il23r, Il24, Inpp5d, Irf2, Isl2, Itgb3, Itk, Kbtbd4, Kcnk5, Kctd13, KIAA1324, KIAA1804, Kif3b, Krt13, Krt39, Larp4b, Lhfpl4, Lipm, Lmcd1, Lrit1,
Lrrc32, Lrrc3b, Lrrc61, Lsm1, Lyrm2, Mad2l2, Mapk7, Mark3, Mboat2, Mccc2, Mdfi, Med22, Megf6, Mettl25b, Mis12, Mmp13, Mmp20, Mos, Morc1, Mprip, Ms4a2, Mylip, Naa35, Nags, Ncf1,
Nemp1, Neurod2, Nfe2, Nhej1, Nherf1, Nkapl, Nnmt, Nono, Nqo2, Nrap, Ntn1, Nup37, Oaf, Olr1, Omd, Or10p1, Padi6, Papss2, Paqr3, Parp8, Pcdh20, Pdlim4, Pdzd8, Pex7, Piga,
Pigl, Pla2g1b, Plekhb1, Pogk, Pole2, Polr2d, Prex1, Prrt4, Prss37, Psmb8, Psmc3ip, Ptges2, Ptk2, Ptpn13, Ptprn2, Pus7, Rad51c, Rad9b, Rapgef3, Rbm28, Rcn3, REG1A, Rgmb, Rictor, Ripk2,
Rnase10, Rnf135, Zfp36, Rpl27, Rptn, Rrh, Rsf1, Rsph14, Sash3, Scly, Sftpd, Sh3bp2, Sirt7, Slc16a11, Slc20a2, Slc23a1, Slc25a21, Slc39a8, Slc46a2, SLFN12L, Spin4, Spmip8, Srrt, Stard6, Stk26,
Sult2b1, Syt5, Taf6l, Tbc1d10a, Tbc1d8, Tbccd1, Tcea1, Tdrd3, Tert, Tex13a, Tex13b, Tgm4, Them5, Tia1, Tmem116, Tmem150a, Tmem154, Tmem17, Tnfrsf13c, Tox3, TP63, TPD52L3, Tpk1, Trim47, Trim55,
Trip13, Trit1, Tssk2, Ttc8, Tuft1, Twsg1, U2af2, Ube2i, Ugt2b5, Upb1, Upp1, Usp30, Vwde, Wfdc2, Wipi1, Zc3h12d, Zc3h18, Zfp143, Zfp46, Zfp638, Zfp692, Zgpat, Zhx3, Zmynd10, Zwilch
